Set: nuclear chromosome (GO:0000228)
Species: Caenorhabditis elegans
Database: WormEnrichr library GO Cellular Component GeneRIF Predicted zscore
Set type: genes predicted for the term from their co-expression with genes already linked to it

Genes (200):
act-2 ani-1 apc-1 apr-1 ari-1.4 aspm-1 athp-1 athp-2 B0205.9 bltp-2 bmk-1 brf-1 bub-3 C08F8.3 C32D5.10 C49F5.6 C50B6.3 C50F2.2 capg-1 capg-2 ccep-97 cdc-5L cdk-1 cdl-1 ced-4
ced-9 cfp-1 citk-1 citk-2 cku-70 crml-1 ctf-4 cyk-4 ddx-17 dna-2 dnsn-1 dpl-1 drp-1 drsh-1 dsb-2 dscc-1 dsh-2 duo-3 dut-1 efl-1 emb-5 ergo-1 eri-1 F10E9.3 F12F6.1
F23D12.2 F26G1.1 F40F8.11 F46B6.5 fcd-2 fzy-1 gld-3 gldr-2 glp-1 gon-14 gon-4 gsox-1 hat-1 hcf-1 hcp-1 hcp-2 hcp-4 hcp-6 hel-1 him-1 him-17 hira-1 hrpf-2 hsr-9 icp-1
ifet-1 imb-2 ints-7 isw-1 jhdm-1 K09E3.7 kle-2 klp-19 knl-1 lag-1 lex-1 lin-35 lin-53 lin-54 lin-65 lsd-1 mbtr-1 mcd-1 mcm-10 mcm-2 mcm-3 mcm-4 mcm-6 mcm-7 meg-2
meg-3 meg-4 mel-28 mes-4 mig-5 mip-2 mre-11 mut-7 nasp-2 ndc-80 nefr-1 nemp-1 nmy-2 npp-10 npp-14 npp-15 npp-21 npp-3 npp-5 npp-6 npp-8 orc-1 orc-4 pash-1 patr-1
pcmd-1 pcn-1 phf-10 pig-1 plk-1 pola-1 pold-1 pole-1 ppm-1.D pqn-59 pri-1 prp-8 rad-51 rae-1 rcor-1 rfc-3 rga-3 rif-1.1 rnr-1 rod-1 rpb-3 sas-1 scc-1 scc-3 sdc-1
set-21 sftb-1 sgo-1 sin-3 skp-1 smc-3 smc-4 smc-5 smc-6 smgl-2 sna-2 snpc-4 spd-2 spd-5 spt-16 srgp-1 sumv-1 sup-17 sur-2 swsn-2.2 swsn-7 syf-3 T07F8.4 T16G12.6 T19H12.2
T24D1.2 tba-1 tbb-1 tim-1 tlk-1 top-2 trcs-2 ubq-1 ubr-5 ulp-1 ulp-2 unc-59 unc-71 vrk-1 wdr-5.3 wee-1.3 xpo-1 Y119C1A.1 Y24F12A.1 Y48G1C.8 Y77E11A.7 ythc-2 zen-4 zyg-12 zyg-9
